Compounds and their targets, Probes & Drugs
Organism: Homo sapiens
Each line gives the genes, then the name.

GRB2 (biochemical pActivity 7.26) -> PD129317
GRB2 (biochemical pActivity 7.37) -> CGP78850
GRB2 (biochemical pActivity 7.52; cellular pActivity 9.0) -> PD129319
GRB2 (biochemical pActivity 7.7) -> PD040643
GRB7 (biochemical pActivity 5.3) -> PD011520
GRIA1 (cellular pActivity 4.16) -> LY3130481
GRIA1 (cellular pActivity 4.66) -> PHILANTHOTOXIN 343 TRIHYDROCHLORIDE
GRIA1 (modulator) -> SORETOLIDE
GRIA2 (antagonist) -> PD134020
GRIA2 (antagonist; biochemical pActivity 7.67; drug target) -> TALAMPANEL
GRIA2 (biochemical pActivity 5.6; cellular pActivity 5.4) -> GSK-729327
GRIA2 (cellular pActivity 5.41); GRIN1 (cellular pActivity 5.72); GRIN2A (cellular pActivity 5.72) -> PD217947
GRIA2 (cellular pActivity 5.78); GRIN1 (cellular pActivity 6.05); GRIN2A (cellular pActivity 6.05) -> PD217928
GRIA2 (cellular pActivity 6.4) -> LY450108
GRIA2 (covalent; biochemical pActivity 6.0) -> PD135990
GRIA2 (modulator) -> PALIRODEN
GRIA3 (biochemical pActivity 4.36); GRIA4 (biochemical pActivity 4.36); GRIA1 (cellular pActivity 4.68) -> CX614
GRIA3 (biochemical pActivity 5.45); GRIK4 (biochemical pActivity 7.98) -> DOMOIC ACID
GRIA3 (biochemical pActivity 5.56); GRM2 (biochemical pActivity 5.52) -> LY-314593
GRIA3 (biochemical pActivity 5.7) -> LY307452
GRIA3 (biochemical pActivity 5.71); GRIK1 (biochemical pActivity 5.66) -> YM90k
GRIA3 (biochemical pActivity 5.73); GRIK4 (biochemical pActivity 5.07) -> DNQX
GRIA3 (biochemical pActivity 6.75) -> Fluorowillardiine
GRIA4 (cellular pActivity 6.18) -> LY-392098
GRIA4 (cellular pActivity 6.5); GRIA3 (cellular pActivity 7.19); GRIA1 (cellular pActivity 6.34) -> N-(4-hydroxyphenylpropanyl)-spermine
GRIK1 (agonist) -> PD046034
GRIK1 (agonist; biochemical pActivity 7.86); GRIK2 (agonist; biochemical pActivity 4.86) -> LY339434
GRIK1 (antagonist) -> MSVIII-19
GRIK1 (antagonist; biochemical pActivity 4.77) -> LY382884
GRIK1 (antagonist; biochemical pActivity 7.7); GRIK3 (antagonist; biochemical pActivity 6.3; cellular pActivity 7.64) -> UBP310
GRIK1 (antagonist; biochemical pActivity 7.92) -> ACET
GRIK1 (biochemical pActivity 4.5) -> LY525327
GRIK1 (biochemical pActivity 5.6; cellular pActivity 7.82); GRIK3 (biochemical pActivity 6.21; cellular pActivity 6.21); GRIK2 (cellular pActivity 4.84) -> LY339434 HCl
GRIK1 (cellular pActivity 4.14) -> NS1652
GRIK1 (cellular pActivity 4.72) -> PD179818
GRIK1 (cellular pActivity 5.32); GRIK2 (cellular pActivity 4.55) -> PD179775
GRIK1 (inhibitor; cellular pActivity 5.54) -> ATPO
GRIK2 (antagonist); GRIK1 (antagonist) -> PD053213
GRIK3 (biochemical pActivity 5.05); GRIK5 (biochemical pActivity 7.3); GRIK1 (antagonist) -> LY466195
GRIK4 (biochemical pActivity 5.42); GRIK1 (biochemical pActivity 5.22) -> DIHYDROKAINATE
